GO term: 2-oxo-hept-3-ene-1,7-dioate hydratase activity
Species: Pseudomonas aeruginosa PAO1
Database: Gene Ontology annotations
Description: Catalysis of the reaction: cis-2-oxohept-3-ene-1,7-dioate + H2O = 2,4-dihydroxy-hept-trans-2-ene-1,7-dioate.
Identifier: GO:0018817
Synonyms: 2-oxo-hepta-3-ene-1,7-dioate hydratase activity; 2-oxo-hepta-3-ene-1,7-dioic acid hydratase activity
Parent terms: is a hydro-lyase activity
Aspect: molecular function
Evidence codes: IEA electronic annotation

Genes annotated directly (1):
- hpcG (2-oxo-hepta-3-ene-1,7-dioic acid hydratase): enables, IEA
